# xeroderma pigmentosum

Organism: Homo sapiens
Source: GenCC gene-disease validity submissions

Genes (7):
- ERCC4 (ERCC excision repair 4, endonuclease catalytic subunit): supportive (autosomal recessive, Orphanet) PMID:20301571
- XPC (XPC complex subunit, DNA damage recognition and repair factor): supportive (autosomal recessive, Orphanet) PMID:20301571
- ERCC3 (ERCC excision repair 3, TFIIH core complex helicase subunit): supportive (autosomal recessive, Orphanet) PMID:20301571
- ERCC2 (ERCC excision repair 2, TFIIH core complex helicase subunit): supportive (autosomal recessive, Orphanet) PMID:20301571
- DDB2 (damage specific DNA binding protein 2): supportive (autosomal recessive, Orphanet) PMID:20301571
- XPA (XPA, DNA damage recognition and repair factor): supportive (autosomal recessive, Orphanet) PMID:20301571
- ERCC5 (ERCC excision repair 5, endonuclease): supportive (autosomal recessive, Orphanet) PMID:20301571

Identifier: MONDO:0019600
